# GOBP_OLFACTORY_NERVE_DEVELOPMENT

Organism: Homo sapiens
Source: MSigDB 2026.2.Hs, GO biological process

olfactory nerve development

Members (6):
PLXNA3 PLXNA1 SALL1 SLC24A4 NTRK1 CNGB1

Exact source: GO:0021553
